ATR (ATR checkpoint kinase)
Homo sapiens, KEA3, PIPs library

Content: binding partners predicted by PIPs

Interacting proteins (56):
ATM BARD1 BRCA1 CBL CDC25A CDC25C CDK11A CDK2 CDK6 CDKL5 CHEK2 E2F1 EIF3E ETF1 ETV6 FLT1 FNBP1 FYN HNRNPH3 KAT2A KDM1A KDR KLF13 KPNA2 MAPK1
MAPK3 MCM4 MDH2 MDM4 MSH6 MYBBP1A NBN NPR2 NSUN5 PARP1 PAX5 PCNA PLK1 PRP4K PTEN PTK2 PTPRC RPA1 RPA2 SMAD2 SMAD3 SMARCC2 SNRPA SNRPB2 SRSF9
STAT1 STAT6 TCF3 TRERF1 WAS WASL
